Organism: Homo sapiens
Source: Harmonizome dataset Roadmap Epigenomics Histone Modification Site Profiles
Set type: histone modification site profile
Association: gene-histone modification site profile associations by modification of histone near gene in cell or tissue
Measurement: histone DNA-binding by ChIP-seq

Genes (198):
ABHD16B, AGER, AKR7L, ANP32A-IT1, APRG1, AURKAP1, BTBD19, C5orf24, C9orf153, CD27, CFLAR-AS1, CHMP4A, CLDN15, CPT1B, CSGALNACT1, DDAH2, DDI1, DNAJB14, DNAJB7, DPRXP4, DQX1, DTX2P1-UPK3BP1-PMS2P11, ERVFRD-1, FAM120AOS, FAM13A-AS1,
FAM174C, FBXO22-AS1, FLJ42393, FTCD, GABRR2, GIGYF1, GNB3, GPR21, GPRC5D, HERC2P9, HOXA5, HUS1B, IKBKG, JTB, KCNG2, KCNJ14, KCTD4, KRT10, LAMTOR3, LAT, LINC00102, LINC00311, LINC01599, LINC03124, LOC100129148,
LOC100130705, LOC100288778, LOC145474, LOC440300, LOC727896, LSMEM1, MAMDC4, MATN1, MCCC2, MGC16142, MIR106B, MIR1287, MIR1343, MIR135A1, MIR186, MIR195, MIR21, MIR214, MIR2278, MIR25, MIR30B, MIR31, MIR3120, MIR3121, MIR3129,
MIR3132, MIR3192, MIR3194, MIR32, MIR320D1, MIR328, MIR3679, MIR369, MIR381, MIR3941, MIR410, MIR4305, MIR4315-1, MIR4315-2, MIR4458, MIR4484, MIR4505, MIR4511, MIR4517, MIR455, MIR4633, MIR4636, MIR4644, MIR4646, MIR4648,
MIR4653, MIR4657, MIR4720, MIR4730, MIR4745, MIR4753, MIR4797, MIR487B, MIR499A, MIR503, MIR5047, MIR553, MIR637, MIR659, MIR769, MIR92A1, MIR93, MRS2P2, MSMP, MYG1, NBPF10, NBPF15, NDST1, NME3, PCDHGA11,
PCDHGA6, PGBD3, PIK3C2A, PIK3C2B, PMS2CL, RAB41, RC3H1, RPA4, RRM2, SCARNA11, SCARNA12, SCARNA5, SCARNA9L, SF3B4, SH3GL1P1, SH3GL1P2, SLMAP, SNHG14, SNORA33, SNORA36A, SNORA37, SNORA4, SNORA46, SNORA53, SNORA55,
SNORA5A, SNORA5C, SNORA62, SNORA63, SNORA66, SNORA70B, SNORA70D, SNORD113-6, SNORD114-1, SNORD114-13, SNORD114-17, SNORD114-26, SNORD114-6, SNORD116-12, SNORD119, SNORD124, SNORD15B, SNORD17, SNORD22, SNORD28, SNORD30, SNORD31, SNORD35A, SNORD42A, SNORD47,
SNORD4B, SNORD58C, SNORD73A, SNORD81, SNORD87, SNORD88A, SNORD88B, SNORD97, ST7-AS2, SUMO4, TANC2, TAS2R3, TERB1, THSD4, TMED10P1, TSSK1B, TUBGCP2, TXNRD3, ZBED6, ZMAT2, ZNF137P, ZNF609, ZNF713

Set: H3K36me3_IMR90
